Organism: Mus musculus
Source: Alliance of Genome Resources disease annotations
Evidence codes: IEA electronic annotation; TAS traceable author statement

Associated genes (1):
- Lmbr1 (limb region 1): implicated, TAS (Lmbr1<tm1Kng>) PMID:11606546 | implicated via orthology, IEA based on LMBR1 (Hsa)

Disease: acheiropody
An osteochondrodysplasia characterized by a lack of formation of the distal extremities has material basis in mutation in the LMBR1 gene.
Identifier: DOID:0050603
Synonyms: acheiropodia; ACHP; Brazilian type acheiropody; Horn-Kolb syndrome
Parent terms: is a autosomal recessive disease; is a osteochondrodysplasia; is a Congenital Foot Deformities; is a Congenital Hand Deformities
